Phenotype: cuticular pore
Species: Drosophila melanogaster
Database: FlyBase phenotype annotations (phenotypic class, or the anatomical structure affected)
Description: Pore found in the cuticle.
Identifier: FBbt:00004977
Parent terms: is a anatomical space; part of cuticle
Child terms with annotated genes: taenidial channel (1)

Genes whose perturbation gives this phenotype (1):
- Osi23 (Osiris 23): Osi23<1> (adult stage) PMID:31006566; Osi23<2> (adult stage) PMID:31006566; Osi23<1> (pupal stage) PMID:31006566

Further genes annotated to more specific terms (1):
- tyn (trynity)
